# Supramolecular Fiber Organization (GO:0097435)

Organism: Homo sapiens
Source: Enrichr library GO Biological Process 2026
Set type: genes annotated to a Gene Ontology biological process
Resource: http://www.geneontology.org/

Genes (318):
ACTC1, ACTN1, ADAMTS3, AGFG1, AGFG2, ALDOA, APP, AQP2, ARAP1, ARHGAP12, ARHGAP25, ARHGAP36, ARHGAP6, ARHGEF12, ARHGEF2, ATP7A, AVIL, B2M, B4GALT7, BACE1, BASP1, BAX, BCAR1, BFSP1, BFSP2,
BID, BIN3, CAMP, CAMSAP2, CAP1, CAP2, CAPN3, CARMIL1, CCDC13, CCDC88A, CCDC88B, CCDC88C, CD2AP, CD36, CDC42, CDC42EP2, CDKN2A, CDSN, CEP126, CFAP100, CGNL1, CHP1, CIB1, CKAP5, CLIP1,
CLIP2, CLIP3, CLIP4, CLRN1, CNN1, CNN2, CNN3, COL3A1, COL5A1, CORO1A, CORO1B, CORO1C, CORO2A, CORO2B, CORO6, CORO7, CPAP, CRIPT, CST3, DBN1, DES, DLG1, DNAJB6, DSG3, DSP,
DYNC1H1, EFEMP2, ELMO1, ELMO2, ELMO3, EMD, EMILIN1, EMP2, EPPK1, ERMN, EVL, FBLN5, FGF13, FHOD1, FHOD3, FKBP1A, FLII, FSD1, FURIN, FUS, GFAP, GIPC1, GSN, HCLS1, HDGFL3,
HIP1, HIP1R, HOOK1, HOOK2, HOOK3, HSP90AB1, IAPP, INA, INPPL1, KASH5, KATNA1, KATNAL1, KATNAL2, KATNB1, KATNBL1, KHDC3L, KIF14, KIF18A, KIF18B, KIF24, KIF2A, KIF2B, KIF2C, KLHL24, KLHL41,
KRT1, KRT10, KRT12, KRT13, KRT14, KRT15, KRT16, KRT17, KRT18, KRT19, KRT2, KRT20, KRT23, KRT24, KRT25, KRT26, KRT27, KRT28, KRT3, KRT31, KRT32, KRT33A, KRT33B, KRT34, KRT35,
KRT36, KRT37, KRT38, KRT39, KRT4, KRT40, KRT5, KRT6A, KRT6B, KRT6C, KRT7, KRT71, KRT72, KRT73, KRT74, KRT75, KRT76, KRT77, KRT78, KRT79, KRT8, KRT80, KRT81, KRT82, KRT83,
KRT84, KRT85, KRT86, KRT9, LMOD1, LMOD2, LMOD3, LOC100653049, LOXL3, LTBP2, LTBP4, MAD2L2, MAP10, MAP4, MAP7D3, MAPT, MARCKS, MARCKSL1, MDM2, MFAP4, MNMIP1, MTM1, MYH11, MYH6, MYL9,
MYO15A, MYO19, MYO1A, MYO1B, MYO1C, MYO1D, MYO1E, MYO1F, MYO1G, MYO1H, MYO5A, MYO5B, MYO5C, MYO6, MYO7A, MYO7B, MYOZ1, NAT8, NCKAP5, NCKAP5L, NEFL, NEURL2, NLRP5, NUP153, OOEP,
PCM1, PGM5, PIN1, PLA2G1B, PLK3, POF1B, PPP1R9A, PPP1R9B, PRKN, PRPH, RAC1, RAC2, RAC3, RAD51B, RAD51C, RAD51D, RHOA, RHOB, RHOBTB1, RHOBTB2, RHOC, RHOF, RHOG, RHOH, RHOJ,
RHOQ, RHOU, RHOV, RIPK1, RIPK3, RND1, RND2, RND3, RUFY3, SAMD14, SERF1A, SETD3, SH3BP1, SH3BP4, SH3KBP1, SHROOM2, SHROOM3, SHROOM4, SIAH1, SIAH2, SLAIN1, SLAIN2, SLK, SNCA, SPTA1,
STMN1, STMN2, STMN3, STMN4, STMND1, TAGLN2, TAGLN3, TARDBP, TBCB, TCHH, THSD4, TLE6, TMOD1, TMOD2, TMOD3, TMOD4, TNFAIP6, TNXB, TPM1, TPM2, TPM3, TPM4, TPPP, TPPP2, TPPP3,
TRDN, TRPV3, TRPV4, TUBGCP2, TUBGCP3, TUBGCP4, TUBGCP5, TUBGCP6, USP9X, VHL, VIM, WDR73, WHAMM, XIRP1, XIRP2, XRCC2, ZBED3, ZNF207
